Organism: Xenopus tropicalis
Source: Alliance of Genome Resources disease annotations
Evidence codes: IEA electronic annotation

Associated genes (2):
- bsg (basigin (Ok blood group)): marker via orthology, IEA based on BSG (Hsa)
- tp53 (tumor protein p53): implicated via orthology, IEA based on TP53 (Hsa)

Disease: ovary serous adenocarcinoma
An ovary adenocarcinoma that derives from the lining of a cavity that produces a serum-like fluid (a serous cavity).
Identifier: DOID:5744
Synonyms: malignant ovarian serous tumor; ovarian serous adenocarcinoma
Parent terms: is a serous cystadenocarcinoma; is a ovary adenocarcinoma
